# NR4A3 (nuclear receptor subfamily 4 group A member 3)

Organism: Homo sapiens
Source: ChEA3 tissue library, ovary
Content: genes co-expressed with the factor in samples of this tissue

Co-expressed genes (300):
LDHAL6DP, EEF1A1P10, PLK5, CTB-25J19.1, RP11-501M7.1, ARAFP3, DMRT2, ST6GALNAC4P1, CTD-2313J17.3, PRR36, KBTBD13, CTB-31N19.4, SREBF2, RP11-958N24.1, CCNB1IP1P2, CDHR2, GPR88, RP11-611O2.2, EIF4A3P1, ERAS, CTD-2275D10.2, VPS25P1, GS1-124K5.9, SNX33, FCRL2,
FAM169BP, TNXA, ARMH1, RP1-37M3.8, RP11-411B10.5, AMPD3, THAP12P9, SIK3, SHROOM2, SLC16A11, ACSF2, PIN1P1, AC007899.3, CAPN6, RP11-301G21.1, RBM17P2, IL22RA1, NUTF2P5, CALM1P1, PLGRKT, TBC1D3G, GPR21, AC007394.3, MMUT, MITF,
RP11-39E3.4, PMS2P3, MC2R, RP11-958N24.2, LDC1P, SSH1, CYLD, FAM182B, AMN, CYP1A2, MST1L, NRG4, ZBTB42, ASAP3, MRRF, MOBP, CYP2D7, XRCC1, ABHD14A-ACY1, RP5-875H3.2, AC111200.7, AP000445.1, TSPAN19, TBX4, ZNF398,
CHST13, RP4-778K6.1, C10orf53, RP3-449O17.1, RP11-366M4.15, CLIC1P1, DHFR2, SOX5, RP4-796I17.5, GPD1, ABCG8, RP11-692E14.1, ABCF2P1, KIF17, GAPDHP54, CTD-2046J7.1, RP11-162P23.2, TPRX2, RP11-599B13.6, CH507-154B10.3, KCTD17, DUSP22, RP11-693N9.2, AC027612.4, IGHV3-65,
PRKAG1, RP11-331G2.6, IRX3, DHODH, MYOT, OR7E136P, OR52T1P, CICP3, ZNF83, PCDHGB3, ANKRD44, KCNQ3, RBBP4P4, CACFD1, CH17-333M13.1, PRICKLE3, STX1A, SMIM10L2A, RXFP3, RP11-304C12.4, EIF4EP4, MIGA1, CCDC38, RP11-205A8.3, ODAD4,
AC023491.2, NEK9, H3P4, RP11-304F15.5, GPBAR1, SLC23A1, CACNG1, SYNPO2L, MUC20, OR7E7P, CYCSP43, DGKA, RP5-1099D15.1, RPS15AP34, RBP4, ABCD1P2, RP11-12A20.7, MRPL53, RP5-877J2.1, DGAT1, RP5-972B16.2, SULT1A3, WASHC1, RP13-228J13.6, TCTN2,
NUTM2G, RP11-74M13.5, RP13-198D9.4, RP11-4M23.7, SNX18P13, RP11-1029M24.4, PRMT7, PPP1R3F, RPL21P42, RP11-48O20.5, QRICH2, RP11-598D12.4, ACKR5, RAB36, HNRNPA3P9, C17orf67, CEND1, SARS2, CBLN4, SALL4P5, DCAKD, MICAL2, OR5AW1P, UBE2CP3, NHSL2,
MUC3A, FAM20C, NPHP3-ACAD11, UXS1, RP11-680E19.2, KHDC1L, C2orf80, SIT1, ELMO3, PIGS, IZUMO1R, CH507-9B2.5, LRRC47, OR7E99P, MAPK10, FBXO46, APOA1, SNX20, SLC16A13, AC019181.3, XKR6, UGT1A1, EIF4ENIF1, ASIP, CEBPA,
H2AC3P, RP11-374M1.10, IFITM4P, CTD-2302E22.5, RP11-145O15.2, VCX3A, DAGLB, GFRAL, PARP10, ZNF395, NMRK1, ROBO3, ZCWPW1, NOVA2, NRXN1, UQCC4, SPOCK3, TOR4A, ACSM2A, ZNF876P, ACTR5, BCL11A, PITPNM2, ADRB3, EEIG1,
EXOC3L4, RP11-1109M24.14, NEFM, RAB1C, ESRP2, SPHK2, ADCK1, IGHV3-62, LRTM2, RASL10A, ABO, PIH1D2, CNKSR1, GRAP, POLR1G, CELSR2, FITM1, KLHL26, RP11-497H16.8, DACT3, LL22NC03-80A10.11, JAG2, F8A2, JOSD2, CTC-507E12.1,
ZSCAN1, RP11-75A9.1, SF1, BAK1P1, POLR2MP1, ETDB, GPR107, LASP1NB, ANP32E, DDRGK1, NPM1P23, ZNF484, BMP8A, RP11-436M15.1, CDHR5, RBKS, GPC6, C10orf71, TTPA, TLR9, ANKRD60, LTBP3, AC055733.1, DPYSL5, GLUD2,
GABBR2, CD22, RP11-119F19.4, KNOP1P4, CLEC4G, HINT3, BOK, ITGA8, RP11-312A15.1, AC007163.1, SLC30A1, CTB-50L17.14, FOXH1, RP4-620E11.4, NPAP1, XBP1P1, IRAK1BP1, CYB5R2, SPATA2P1, SLC17A2, GPT, EHD3, PPP1R8P1, KCMF1, SCN4A
